Organism: Homo sapiens
Source: Probes & Drugs

Targets (10):
- ALDH1A1 (aldehyde dehydrogenase 1 family member A1): biochemical pActivity 4.4
- FFP: biochemical pActivity 4.5
- FTL (ferritin light chain): biochemical pActivity 4.85
- GAA (alpha glucosidase): biochemical pActivity 4.55
- HSD17B10 (hydroxysteroid 17-beta dehydrogenase 10): biochemical pActivity 7.6
- KMT2A (lysine methyltransferase 2A): biochemical pActivity 4.4
- MAPT (microtubule associated protein tau): biochemical pActivity 4.8
- MEN1 (menin 1): biochemical pActivity 4.4
- PTPN11 (protein tyrosine phosphatase non-receptor type 11): biochemical pActivity 5.05
- SMN1 (survival of motor neuron 1, telomeric): biochemical pActivity 5.35

Compound: PD226012
